Organism: Saccharomyces cerevisiae S288C
Source: Alliance of Genome Resources disease annotations
Evidence codes: IEA electronic annotation

Associated genes (1):
- GCN2 (serine/threonine-protein kinase GCN2): implicated via orthology, IEA based on EIF2AK4 (Hsa)

Disease: pulmonary venoocclusive disease 2
A pulmonary venoocclusive disease that has material basis in homozygous or compound heterozygous mutation in the EIF2AK4 gene on chromosome 15q15 and that is characterized histologically by widespread fibrous intimal proliferation of septal veins and preseptal venules, and is frequently associated with pulmonary capillary dilatation and proliferation.
Identifier: DOID:0081269
Synonyms: EIF2AK4-RELATED CONDITION; EIF2AK4-RELATED DISORDERS; Familial Pulmonary Capillary Hemangiomatosis; Pulmonary Venoocclusive Disease 2, Autosomal Recessive; PVOD2
Parent terms: is a autosomal recessive disease; is a capillary hemangioma; is a pulmonary venoocclusive disease; is a Lung Neoplasms
